Organism: Homo sapiens
Source: Human Phenotype Ontology gene annotations

Genes with this phenotype in their diseases (2):
- COL1A1 (collagen type I alpha 1 chain): osteogenesis imperfecta type 4 (OMIM:166220); osteogenesis imperfecta type 1 (OMIM:166200)
- COL1A2 (collagen type I alpha 2 chain): osteogenesis imperfecta type 4 (OMIM:166220)

Phenotype: Biconcave flattened vertebrae
Identifier: HP:0003321
Parent terms: is a Platyspondyly; is a Biconcave vertebral bodies
